intersegmental vessel (part 2 of 2)
Danio rerio, ZFIN single-gene phenotypes, by affected structure or process

Blood vessels that connect the dorsal aorta or the posterior cardinal vein and the dorsal longitudinal anastomotic vessel. They run along the vertical myotomal boundaries.  At early stages these vessels don't have venous or arterial markers.

Identifier: ZFA:0001285
Synonyms: intersegmental vessels; intersomitic vessels; segmental vessel
Parent terms: is a anatomical entity; is a blood vessel; part of trunk vasculature; part of post-vent vasculature
Child terms with annotated genes: intersegmental vein (40); intersegmental artery (23)
Aspect: zebrafish anatomy

Genes whose perturbation gives this phenotype, continued:
- mir10a: (decreased length) s843Tg + MO5-mir10a ZDB-PUB-160131-2
- mir10b-1: (increased branchiness) s843Tg + MO1-mir10b-1 ZDB-PUB-160131-2; (decreased length) s843Tg + MO1-mir10b-1 ZDB-PUB-160131-2
- mir125a-1: (increased branchiness) mir125a-1<ucd9/ucd9>; y1Tg ZDB-PUB-190902-3
- mir125b-1: (increased branchiness) y1Tg + MO3-mir125b-1 ZDB-PUB-190902-3
- mir126a: (deformed) s843Tg + MO4-mir126a ZDB-PUB-120809-4
- mir206-2: (increased branchiness) y7Tg + MO3-mir206-2 ZDB-PUB-140102-13; (endothelial cell increased amount) y7Tg + MO3-mir206-2 ZDB-PUB-140102-13
- mir2188: (increased branchiness) s843Tg + MO1-mir2188 ZDB-PUB-120706-22; (increased branchiness) y1Tg + MO1-mir2188 ZDB-PUB-150207-3
- mir27a: (morphology) y1Tg + MO1-mir27a ZDB-PUB-120106-3
- mir27b: (angiogenic sprout decreased amount) WT + MO2-mir27b ZDB-PUB-120110-17; (morphology) y1Tg + MO1-mir27b ZDB-PUB-120106-3; (decreased amount) WT + MO2-mir27b ZDB-PUB-120110-17
- mir30a (microRNA 30a): (decreased branchiness) y1Tg + MO1-mir30a ZDB-PUB-130710-115; (endothelial cell decreased amount) s896Tg; y7Tg + MO1-mir30a ZDB-PUB-130710-115; (filopodium decreased size) y1Tg + MO1-mir30a ZDB-PUB-130710-115
- mir30d: (decreased branchiness) y1Tg + MO1-mir30d ZDB-PUB-130710-115
- mir30e-2: (decreased branchiness) y1Tg + MO1-mir30e-2 ZDB-PUB-130710-115
- msna: (unlumenized) WT + MO1-msna ZDB-PUB-100826-21; (unlumenized) is2Tg + MO1-msna ZDB-PUB-100826-21
- mt2: (blood vessel development decreased occurrence) s843Tg + MO2-mt2 ZDB-PUB-150723-4; (endothelial cell decreased amount) s843Tg + MO2-mt2 ZDB-PUB-150723-4; (malformed) s843Tg + MO2-mt2 ZDB-PUB-150723-4; 7 more
- mtbl: (angiogenesis arrested) s843Tg + MO1-mtbl ZDB-PUB-150723-4; (malformed) s843Tg + MO1-mtbl ZDB-PUB-150723-4
- mtmr8: (malformed) la116Tg + MO1-mtmr8 ZDB-PUB-100910-31; (malformed) AB + MO1-mtmr8 ZDB-PUB-100910-31
- mttp: (morphology) mttp<y79/y79>; y1Tg ZDB-PUB-120516-11
- mvda: (incomplete structure) y1Tg + MO1-mvda ZDB-PUB-210601-2; (decreased amount) y1Tg + MO1-mvda ZDB-PUB-210601-2
- myca: (decreased branchiness) y1Tg + MO1-myca ZDB-PUB-170214-321
- myo6a: (blood vessel endothelial cell slender) y1Tg + MO1-myo6a ZDB-PUB-100504-20
- ncoa2: (aplastic) WT + MO1-ncoa2 ZDB-PUB-080306-17
- ndst1b: (decreased amount) y1Tg + MO1-ndst1b ZDB-PUB-091101-17
- ndufb11: (morphology) sd2Tg; y1Tg + MO1-ndufb11 + MO2-ndufb11 ZDB-PUB-150430-5
- nf1a: (morphology) y1Tg + MO1-nf1a ZDB-PUB-091215-48
- nfkb2: (immature) y1Tg + MO2-nfkb2 ZDB-PUB-170809-8
- nme2b.1: (malformed) y1Tg + MO2-nme2b.1 ZDB-PUB-140826-13
- nostrin: (fused with intersegmental vessel) y1Tg + MO3-nostrin ZDB-PUB-120706-13; (filopodium decreased length) s843Tg/+ + MO2-nostrin ZDB-PUB-120706-13
- notch1b: (morphology) y1Tg + MO2-notch1b ZDB-PUB-070210-29; (decreased amount) notch1b<zf2046/zf2046>; hu4624Tg; nz101Tg ZDB-PUB-170618-20
- notch2: (mural cell decreased amount) ncv1Tg; ncv22Tg + MO2-notch2 ZDB-PUB-190116-4
- npas4l (neuronal PAS domain protein 4 like): (decreased amount) npas4l<bns59/bns59>; s843Tg ZDB-PUB-160716-21; (absent) npas4l<bns423Tg/bns423Tg>; nkuasgfp1aTg ZDB-PUB-220901-7; (decreased amount) npas4l<s5/s5>; s843Tg ZDB-PUB-160716-21; 2 more
- nr2f1a: (arrested) la116Tg + MO3-nr2f1a ZDB-PUB-140827-3; (arrested) ci5Tg; y7Tg + MO2-nr2f1a ZDB-PUB-140827-3; (endothelial cell decreased amount) ci5Tg; y7Tg + MO2-nr2f1a ZDB-PUB-140827-3; 1 more
- nr2f1b: (spatial pattern) la116Tg + MO4-nr2f1b ZDB-PUB-151119-11; (cell decreased amount) y7Tg + MO4-nr2f1b ZDB-PUB-151119-11; (incomplete structure) la116Tg + MO4-nr2f1b ZDB-PUB-151119-11; 9 more
- nr2f2: (branchiness) y1Tg + MO1-nr2f2 ZDB-PUB-110613-5
- nrarpa (NOTCH regulated ankyrin repeat protein a): (decreased amount) y1Tg + MO1-nrarpa ZDB-PUB-090123-14; (malformed) y1Tg + MO1-nrarpa ZDB-PUB-090123-14; (structure) y1Tg + MO1-nrarpa ZDB-PUB-090123-14
- nrarpb (NOTCH regulated ankyrin repeat protein b): (malformed) y1Tg + MO1-nrarpb ZDB-PUB-090123-14; (structure) y1Tg + MO1-nrarpb ZDB-PUB-090123-14; (decreased amount) y1Tg + MO1-nrarpb ZDB-PUB-090123-14
- ntn1a: (endothelial cell decreased amount) is5Tg; y7Tg + MO4-ntn1a ZDB-PUB-150207-2; (disorganized) y1Tg + MO1-ntn1a ZDB-PUB-090424-28
- ntn4: (decreased amount) y1Tg + MO1-ntn4 ZDB-PUB-120105-64; (decreased length) y1Tg + MO1-ntn4 ZDB-PUB-120105-64; (decreased thickness) y1Tg + MO2-ntn4 ZDB-PUB-120105-64; 3 more
- nup153: (angiogenesis decreased process quality) y1Tg + MO2-nup153 ZDB-PUB-150730-2; (malformed) y1Tg + MO2-nup153 ZDB-PUB-150730-2; (angiogenesis decreased process quality) y1Tg + MO1-nup153 ZDB-PUB-150730-2; 1 more
- nus1: (decreased amount) WT + MO3-nus1 ZDB-PUB-100910-26; (decreased amount) WT + MO1-nus1 ZDB-PUB-100910-26
- padi2: (decreased amount) zn1Tg + MO2-padi2 ZDB-PUB-170616-5; (morphology) zn1Tg + MO3-padi2 ZDB-PUB-170616-5; (spatial pattern) zn1Tg + MO2-padi2 ZDB-PUB-170616-5; 5 more
- pald1a: (decreased functionality) WT + MO1-pald1a + MO2-pald1a ZDB-PUB-090429-4
- pank2: (decreased distribution) AB + MO1-pank2 ZDB-PUB-151019-5; (incomplete structure) sd2Tg; y1Tg + MO1-pank2 ZDB-PUB-151019-5; (structure, cavities) sd2Tg; y1Tg + MO1-pank2 ZDB-PUB-151019-5; 1 more
- pappa2: (decreased size) y1Tg + MO2-pappa2 + MO4-tp53 ZDB-PUB-140923-23; (branched) y1Tg + MO1-pappa2 + MO4-tp53 ZDB-PUB-140923-23; (decreased size) y1Tg + MO1-pappa2 + MO4-tp53 ZDB-PUB-140923-23; 3 more
- pdcl3: (decreased length) y1Tg + MO1-pdcl3 ZDB-PUB-150611-8
- pdgfrb: (decreased amount) s843Tg + MO1-pdgfrb ZDB-PUB-100702-19
- pdx1 (pancreatic and duodenal homeobox 1): (structure) y1Tg + MO1-pdx1 + MO4-tp53 ZDB-PUB-140806-5; (morphology) y1Tg + MO1-pdx1 + MO4-tp53 ZDB-PUB-140806-5; (morphology) y1Tg + MO1-pdx1 ZDB-PUB-201002-181; 1 more
- peak1: (decreased length) y1Tg + MO1-peak1 ZDB-PUB-180607-5; (decreased length) y1Tg + MO2-peak1 ZDB-PUB-180607-5; (has fewer parts of type blood vessel endothelial cell) y7Tg + MO1-peak1 ZDB-PUB-180607-5; 1 more
- per2: (increased length) y1Tg + MO1-per2 ZDB-PUB-120815-2
- phkg1a: (hypoplastic) y1Tg + MO1-phkg1a ZDB-PUB-120105-66
- pik3c2a: (angiogenesis process quality) WT + MO1-pik3c2a ZDB-PUB-140830-2
- pkma: (morphology) pkma<s717/s717>; s843Tg ZDB-PUB-210222-1
- plaua: (increased branchiness) s843Tg + MO1-plaua ZDB-PUB-210807-3; (blood vessel mislocalised) s843Tg + MO1-plaua ZDB-PUB-210807-3; (morphology) s843Tg + MO1-plaua ZDB-PUB-210807-3
- plaub: (increased branchiness) s843Tg + MO1-plaub ZDB-PUB-210807-3; (closed) sd2Tg/sd2Tg + MO1-plaub ZDB-PUB-210807-3; (blood circulation disrupted) sd2Tg/sd2Tg + MO1-plaub ZDB-PUB-210807-3; 2 more
- plcg1 (phospholipase C, gamma 1): (aplastic) WT + MO3-plcg1 ZDB-PUB-091023-30; (decreased length) y1Tg + MO3-plcg1 ZDB-PUB-120601-4; (aplastic) plcg1<hi2335Tg/hi2335Tg> ZDB-PUB-090407-3; 1 more
- pld1a: (morphology) WT + MO1-pld1a + MO2-pld1a ZDB-PUB-090429-1; (morphology) zn1Tg + MO1-pld1a ZDB-PUB-090429-1; (irregular spatial pattern) WT + MO1-pld1a + MO2-pld1a ZDB-PUB-090429-1; 6 more
- plekhg5a: (truncated) y1Tg + MO4-plekhg5a ZDB-PUB-081001-19; (truncated) y1Tg + MO3-plekhg5a ZDB-PUB-081001-19; (truncated) WT + MO1-plekhg5a ZDB-PUB-080902-29; 4 more
- plekhg5b: (truncated) y1Tg + MO2-plekhg5b ZDB-PUB-081001-19; (truncated) y1Tg + MO1-plekhg5b ZDB-PUB-081001-19; (morphology) y1Tg + MO1-plekhg5b ZDB-PUB-081001-19
- plk2b: (hypoplastic) s896Tg + MO3-plk2b ZDB-PUB-150526-5; (lamellipodium decreased amount) y1Tg + MO3-plk2b ZDB-PUB-150526-5; (decreased length) s896Tg + MO2-plk2b ZDB-PUB-150526-5; 2 more
- plpp1b: (decreased functionality) WT + MO1-plpp1b + MO2-plpp1b ZDB-PUB-090429-4
- plxna1b: (angiogenic sprout morphology) s843Tg + MO1-plxna1b ZDB-PUB-180223-68
- plxnd1: (spatial pattern) y1Tg + MO1-plxnd1 ZDB-PUB-040709-6; (spatial pattern) plxnd1<nz75/nz75>; nz101Tg/nz101Tg; s843Tg/s843Tg ZDB-PUB-221008-3; (morphology) y1Tg + MO1-plxnd1 ZDB-PUB-040709-6; 19 more
- pou3f2b: (decreased amount) y1Tg + MO3-pou3f2b ZDB-PUB-170323-19; (decreased amount) WIK + MO1-pou3f2b ZDB-PUB-170323-19; (decreased amount) WIK + MO3-pou3f2b ZDB-PUB-170323-19; 1 more
- ppfia3: (malformed) s843Tg + MO1-ppfia3 ZDB-PUB-161124-16
- ppih: (decreased functionality) WT + MO1-ppih + MO2-ppih ZDB-PUB-090429-4
- ppp1cab: (dilated) y1Tg + MO1-ppp1cab + MO2-ppp1cab ZDB-PUB-090429-4; (decreased functionality) WT + MO1-ppp1cab + MO2-ppp1cab ZDB-PUB-090429-4
- ppp1cc: (branched) y1Tg + MO1-ppp1cc + MO2-ppp1cc ZDB-PUB-090429-4; (decreased functionality) WT + MO1-ppp1cc + MO2-ppp1cc ZDB-PUB-090429-4
- ppp4ca: (dilated) y1Tg + MO1-ppp4ca + MO2-ppp4ca ZDB-PUB-090429-4; (decreased functionality) WT + MO1-ppp4ca + MO2-ppp4ca ZDB-PUB-090429-4
- prdm16: (decreased length) y171Tg; y1Tg + MO5-prdm16 + MO6-prdm16 ZDB-PUB-210801-2; (decreased amount) y171Tg; y1Tg + MO5-prdm16 + MO6-prdm16 ZDB-PUB-210801-2
- prkcz: (endothelial tip cell detached from dorsal aorta) y1Tg + MO1-prkcz ZDB-PUB-120905-2; (malformed) y1Tg + MO1-prkcz ZDB-PUB-120905-2; (has extra parts of type endothelial tip cell filopodium) y1Tg + MO1-prkcz ZDB-PUB-120905-2; 4 more
- prmt5: (morphogenesis of a branching structure decreased process quality) y1Tg/y1Tg + MO1-prmt5 ZDB-PUB-210622-52; (morphogenesis of a branching structure decreased process quality) prmt5<zf3624/zf3624>; y1Tg/y1Tg ZDB-PUB-210622-52; (transcription cis-regulatory region binding decreased process quality) mu101Tg/mu101Tg; nkuasgfp1aTg/nkuasgfp1aTg + MO1-prmt5 ZDB-PUB-210622-52
- prok2: (morphology) y1Tg + MO1-prok2 ZDB-PUB-180317-5; (spatial pattern) y1Tg + MO1-prok2 ZDB-PUB-180317-5; (decreased distribution) y1Tg + MO1-prok2 ZDB-PUB-180317-5; 1 more
- prokr1a: (decreased length) y1Tg + MO1-prokr1a ZDB-PUB-180317-5; (morphology) y1Tg + MO1-prokr1a ZDB-PUB-180317-5; (decreased distribution) y1Tg + MO1-prokr1a ZDB-PUB-180317-5; 1 more
- psme3: (decreased length) la116Tg + MO1-psme3 (AB) ZDB-PUB-190807-21
- ptena: (shape) WT + MO1-ptena ZDB-PUB-050930-12; (malformed) WT + MO1-ptena ZDB-PUB-050930-12; (malformed) WT + MO2-ptena ZDB-PUB-050930-12
- ptenb (phosphatase and tensin homolog B): (malformed) WT + MO1-ptenb ZDB-PUB-050930-12
- ptger3: (hypoplastic) y1Tg + MO1-ptger3 ZDB-PUB-170304-5; (sprouting angiogenesis decreased occurrence) y1Tg + MO1-ptger3 ZDB-PUB-170304-5; (endothelial cell decreased amount) y7Tg + MO1-ptger3 ZDB-PUB-170304-5
- ptpn12: (malformed) sd2Tg; y1Tg + MO1-ptpn12 ZDB-PUB-150808-6
- ptprbl: (filopodium increased amount) y1Tg + MO2-ptprbl ZDB-PUB-130418-14; (unlumenized) y1Tg + MO1-ptprbl ZDB-PUB-130418-14; (unlumenized) y1Tg + MO2-ptprbl ZDB-PUB-130418-14; 3 more
- rab11a: (decreased functionality) WT + MO1-rab11a + MO2-rab11a ZDB-PUB-090429-4
- rab13: (endothelial tip cell shape) s844Tg + MO1-rab13 ZDB-PUB-110520-2; (variability of size) s844Tg + MO2-rab13 ZDB-PUB-110520-2; (endothelial tip cell shape) s844Tg + MO2-rab13 ZDB-PUB-110520-2; 7 more
- rab4a: (malformed) y1Tg + MO1-rab4a ZDB-PUB-140513-58
- rab5c: (decreased functionality) WT + MO2-rab5c + MO3-rab5c ZDB-PUB-090429-4; (decreased amount) rab5c<mu229/mu229>; s843Tg ZDB-PUB-210514-9; (spatial pattern) rab5c<mu229/mu229>; s843Tg ZDB-PUB-210514-9; 8 more
- rack1: (decreased functionality) WT + MO1-rack1 + MO2-rack1 ZDB-PUB-090429-4
- ralbb (RAS like proto-oncogene Bb): (decreased functionality) WT + MO1-ralbb + MO2-ralbb ZDB-PUB-090429-4
- rapgef1a: (incomplete structure) y1Tg + MO1-rapgef1a ZDB-PUB-210410-8; (incomplete structure) y1Tg + MO2-rapgef1a ZDB-PUB-210410-8
- rasa3: (unlumenized) y1Tg + MO3-rasa3 ZDB-PUB-180131-9; (decreased thickness) y1Tg + MO3-rasa3 ZDB-PUB-180131-9
- rasgrp4 (RAS guanyl releasing protein 4): (increased amount) y1Tg + MO1-rasgrp4 ZDB-PUB-121206-7
- rasip1 (Ras interacting protein 1): (sprouting angiogenesis decreased process quality) rasip1<ubs28/ubs28>; uq11bhTg ZDB-PUB-210813-9; (blood vessel lumenization delayed) rasip1<ubs28/ubs28>; s843Tg; sd2Tg ZDB-PUB-210813-9; (cell-cell junction assembly decreased process quality) rasip1<ubs28/ubs28>; uq11bhTg ZDB-PUB-210813-9; 5 more
- rcan1a: (decreased branchiness) y1Tg + MO1-rcan1a ZDB-PUB-170309-2
- rcbtb1: (decreased thickness) y1Tg + MO1-rcbtb1 ZDB-PUB-160226-13; (decreased thickness) y1Tg + MO2-rcbtb1 ZDB-PUB-160226-13; (truncated) y1Tg + MO1-rcbtb1 ZDB-PUB-160226-13; 1 more
- rin2a: (spatial pattern) s843Tg + MO1-rin2a ZDB-PUB-210514-9; (sprouting angiogenesis decreased process quality) s843Tg + MO1-rin2a ZDB-PUB-210514-9; (decreased height) s843Tg + MO1-rin2a ZDB-PUB-210514-9
- rnf213a: (sprouting angiogenesis process quality) rnf213a<zf1060/zf1060>; zf531Tg ZDB-PUB-160430-9; (blood circulation disrupted) rnf213a<zf1060/zf1060>; zf531Tg ZDB-PUB-160430-9; (angiogenic sprout morphology) rnf213a<zf1060/zf1060> ZDB-PUB-160430-9
- rps29: (aplastic) rps29<hi2903Tg/hi2903Tg> ZDB-PUB-090407-3; (decreased amount) rps29<hi2903Tg/hi2903Tg> ZDB-PUB-201023-2
- rspo1: (decreased length) y1Tg/y1Tg + MO3-rspo1 ZDB-PUB-111027-31; (absent) rspo1<y135/y135>; y1Tg/y1Tg ZDB-PUB-111027-31; (decreased length) rspo1<y135/y135>; y1Tg/y1Tg ZDB-PUB-111027-31; 2 more
- rtn4a: (decreased amount) WT + MO5-rtn4a ZDB-PUB-100910-26; (decreased amount) WT + MO4-rtn4a ZDB-PUB-100910-26
- s1pr1: (shortened) y1Tg + MO2-s1pr1 ZDB-PUB-121220-12; (decreased length) y1Tg + MO2-s1pr1 ZDB-PUB-120907-16; (endothelial cell decreased amount) s896Tg; ubs1Tg + MO2-s1pr1 ZDB-PUB-121220-12; 1 more
- sars1: (cell increased amount) sars1<ko095/ko095>; y1Tg ZDB-PUB-090511-24; (increased branchiness) y1Tg + MO1-sars1 ZDB-PUB-201223-7; (increased branchiness) y1Tg + MO1-sars1 ZDB-PUB-170214-321; 2 more
- sat1b: (decreased functionality) WT + MO1-sat1b + MO2-sat1b ZDB-PUB-090429-4
- scrib: (vasculature development delayed) s843Tg + MO1-scrib ZDB-PUB-130211-7; (decreased length) s843Tg + MO2-scrib ZDB-PUB-130211-7; (vasculature development delayed) s843Tg + MO2-scrib ZDB-PUB-130211-7; 1 more
- sdf4: (angiogenesis process quality) zf565Tg + MO1-sdf4 ZDB-PUB-141112-7; (malformed) zf565Tg + MO1-sdf4 ZDB-PUB-141112-7; (decreased thickness) zf565Tg + MO1-sdf4 ZDB-PUB-141112-7; 2 more
- sec14l8: (decreased length) s843Tg + MO2-sec14l8 ZDB-PUB-190410-5
- sel1l: (shape) s843Tg; sd2Tg + MO2-sel1l ZDB-PUB-171208-7; (truncated) s843Tg; sd2Tg + MO2-sel1l ZDB-PUB-171208-7
- sema3ab: (morphology) y1Tg + MO2-sema3ab ZDB-PUB-040709-6
- shc1: (lacks all parts of type angiogenic sprout) s843Tg + MO2-shc1 ZDB-PUB-111122-33; (immature) s843Tg + MO2-shc1 ZDB-PUB-111122-33; (disorganized) s843Tg + MO2-shc1 ZDB-PUB-111122-33
- sirt1 (sirtuin 1): (decreased branchiness) y1Tg + MO3-sirt1 ZDB-PUB-170214-321; (structure) y1Tg + MO2-sirt1 ZDB-PUB-071023-16
- sirt2: (increased branchiness) y1Tg + MO5-sirt2 ZDB-PUB-170214-321
- slc2a1a: (malformed) zf565Tg + MO3-slc2a1a ZDB-PUB-141112-7; (decreased thickness) zf565Tg + MO3-slc2a1a ZDB-PUB-141112-7; (angiogenesis process quality) zf565Tg + MO3-slc2a1a ZDB-PUB-141112-7; 2 more
- slc2a1b: (malformed) zf565Tg + MO2-slc2a1b ZDB-PUB-141112-7; (truncated) zf565Tg + MO2-slc2a1b ZDB-PUB-141112-7; (disorganized) zf565Tg + MO2-slc2a1b ZDB-PUB-141112-7; 2 more
- slc40a1: (decreased size) sd2Tg; y1Tg + MO1-slc40a1 ZDB-PUB-050818-2
- slv: (position) slv<s887/s887>; s843Tg ZDB-PUB-070614-17
- smad9: (has extra parts of type angiogenic sprout) zf531Tg + MO1-smad9 ZDB-PUB-180531-12
- smyd3: (increased amount) AB + MO1-smyd3 ZDB-PUB-210603-22
- snrkb: (aplastic) WT + MO1-snrkb ZDB-PUB-080902-5; (blood vessel endothelial cell decreased amount) WT + MO1-snrkb ZDB-PUB-080902-5
- snx5: (branchiness) sd2Tg; y1Tg + MO1-snx5 ZDB-PUB-050818-2; (decreased amount) la116Tg + MO1-snx5 + MO2-snx5 ZDB-PUB-150204-8
- sox11b: (decreased length) s843Tg + MO1-sox11b ZDB-PUB-130322-7
- sox18: (decreased amount) zf2188Tg + MO1-sox18 ZDB-PUB-170618-20
- sox32: (morphology) y1Tg + MO1-sox32 ZDB-PUB-110713-14
- sox7: (decreased amount) zf2188Tg + MO1-sox7 ZDB-PUB-170618-20
- sphk1: (morphology) y1Tg + MO1-sphk1 ZDB-PUB-170805-4
- stab2: (absent) s843Tg + MO1-stab2 + MO4-stab2 + MO4-tp53 ZDB-PUB-140513-439; (absent) WT + MO1-stab2 + MO4-stab2 + MO4-tp53 ZDB-PUB-140513-439; (decreased size) s843Tg + MO1-stab2 + MO4-stab2 + MO4-tp53 ZDB-PUB-140513-439; 2 more
- syk (spleen tyrosine kinase): (morphology) y1Tg + MO1-syk ZDB-PUB-100126-14; (decreased length) y1Tg + MO1-syk ZDB-PUB-100126-14
- sytl2a: (blood circulation decreased process quality) la116Tg + CRISPR1-sytl2a ZDB-PUB-210416-1
- sytl2b: (blood circulation decreased process quality) la116Tg + CRISPR1-sytl2b ZDB-PUB-210416-1
- tal1 (T-cell acute lymphocytic leukemia 1): (absent) s843Tg + MO4-tal1 ZDB-PUB-160716-21; (decreased amount) tal1<t21384/t21384>; y1Tg ZDB-PUB-070828-1; (malformed) tal1<t21384/t21384>; y1Tg ZDB-PUB-070828-1
- tars1: (increased branchiness) tars1<y58/y58>; y1Tg ZDB-PUB-160130-9; (angiogenesis process quality) la116Tg + MO1-tars1 ZDB-PUB-150815-4; (absent) la116Tg + MO1-tars1 ZDB-PUB-150815-4; 2 more
- tbx16: (aplastic) tbx16<hi3714Tg/hi3714Tg> ZDB-PUB-090407-3
- tbx20: (decreased distribution) y1Tg + MO5-tbx20 ZDB-PUB-180317-5; (spatial pattern) y1Tg + MO5-tbx20 ZDB-PUB-180317-5; (decreased length) y1Tg + MO5-tbx20 ZDB-PUB-180317-5; 2 more
- tbx5b (T-box transcription factor 5b): (increased branchiness) y1Tg + MO1-tbx5b ZDB-PUB-181212-15
- tbx6: (malformed) tbx6<y66/y66>; y1Tg ZDB-PUB-060412-22
- tek (TEK tyrosine kinase, endothelial): (morphology) s843Tg/+ + MO1-tek + MO2-tek ZDB-PUB-201002-55; (decreased amount) s896Tg; y7Tg + MO1-tek ZDB-PUB-140710-15; (truncated) s896Tg; y7Tg + MO1-tek ZDB-PUB-140710-15; 10 more
- tgfbr3: (decreased size) y1Tg + MO2-tgfbr3 ZDB-PUB-150716-3; (sprouting angiogenesis process quality) y1Tg + MO2-tgfbr3 ZDB-PUB-150716-3; (decreased amount) y1Tg + MO2-tgfbr3 ZDB-PUB-150716-3
- thsd7aa: (spatial pattern) y1Tg + MO1-thsd7aa ZDB-PUB-110518-41; (spatial pattern) y1Tg + MO2-thsd7aa ZDB-PUB-110518-41; (increased branchiness) y1Tg + MO2-thsd7aa ZDB-PUB-110518-41; 1 more
- tie1: (has fewer parts of type intersegmental vessel blood vessel endothelial cell) tie1<bns208/bns208>; y7Tg ZDB-PUB-201002-150; (malformed) y1Tg + MO1-tie1 ZDB-PUB-151006-4; (hypoplastic) y1Tg + MO1-tie1 ZDB-PUB-151006-4
- tinagl1: (immature) y1Tg + MO1-tinagl1 ZDB-PUB-101122-24; (decreased length) y1Tg + MO1-tinagl1 ZDB-PUB-101122-24; (immature) y1Tg + MO1-tinagl1 + MO4-tp53 ZDB-PUB-101122-24
- tln1: (has fewer parts of type intersegmental vessel blood vessel endothelial cell) tln1<uq1al/uq1al>; uq11bhTg ZDB-PUB-221101-11; (blood vessel endothelial cell shortened) tln1<uq1al/uq1al>; uq11bhTg ZDB-PUB-221101-11; (dissociated from dorsal longitudinal anastomotic vessel) tln1<uq1al/uq1al>; uq11bhTg ZDB-PUB-221101-11; 3 more
- tmem184a: (decreased amount) y1Tg + MO1-tmem184a + MO2-tmem184a ZDB-PUB-220921-2; (decreased length) y1Tg + MO2-tmem184a ZDB-PUB-220921-2; (decreased amount) y1Tg + MO2-tmem184a ZDB-PUB-220921-2; 3 more
- tmem201: (decreased length) tmem201<zf3776/zf3776> ZDB-PUB-220323-17
- tmem230a: (has extra parts of type endothelial cell) y7Tg + MO3-tmem230a ZDB-PUB-170526-4; (has extra parts of type endothelial cell) y7Tg + MO2-tmem230a ZDB-PUB-170526-4; (decreased amount) jh11Tg; y1Tg + MO2-tmem230a ZDB-PUB-170526-4; 3 more
- tmem33: (blood vessel endothelial cell decreased amount) WT + MO1-tmem33 + MO2-tmem33 ZDB-PUB-190215-8; (cell migration involved in sprouting angiogenesis decreased occurrence) y1Tg + MO1-tmem33 + MO2-tmem33 ZDB-PUB-190215-8; (cell migration involved in sprouting angiogenesis decreased occurrence) sh467Tg + MO1-tmem33 + MO2-tmem33 ZDB-PUB-190215-8; 15 more
- tnnt2a: (decreased size) s843Tg + MO1-tnnt2a ZDB-PUB-190910-1; (collapsed) s843Tg + MO1-tnnt2a ZDB-PUB-190910-1; (structure) s843Tg + MO1-tnnt2a ZDB-PUB-130213-4; 4 more
- trim33l: (morphology) zf544Tg + MO1-trim33l ZDB-PUB-200930-1
- tspan18a: (absent) y1Tg + MO2-tspan18a (TU) ZDB-PUB-200724-5; (decreased length) y1Tg + MO2-tspan18a (TU) ZDB-PUB-200724-5; (spatial pattern) y1Tg + MO2-tspan18a (TU) ZDB-PUB-200724-5; 5 more
- tspan18b: (decreased size) tspan18b<bns299/bns299>; y1Tg ZDB-PUB-190518-4; (decreased amount) tspan18b<bns299/bns299>; y1Tg ZDB-PUB-190518-4
- ubiad1: (lacks parts or has fewer parts of type blood vessel endothelial cell) ubiad1<s847/s847>; s843Tg ZDB-PUB-130213-4; (lacks parts or has fewer parts of type blood vessel endothelial cell) ubiad1<bns31131/bns31131>; s843Tg ZDB-PUB-130213-4; (degenerate) ubiad1<s587a/s587a>; s843Tg; sd2Tg ZDB-PUB-130410-15; 1 more
- unc5b: (malformed) y1Tg + MO2-unc5b ZDB-PUB-100518-16
- uqcrb: (decreased amount) y1Tg + MO1-uqcrb ZDB-PUB-130313-13
- utp15: (decreased length) utp15<la1908/la1908>; la116Tg ZDB-PUB-111011-36; (hypoplastic) utp15<la1908/la1908>; la116Tg ZDB-PUB-111011-36; (decreased amount) utp15<la1908/la1908>; la116Tg ZDB-PUB-111011-36
- uxt: (decreased length) y7Tg + MO2-uxt ZDB-PUB-150127-13; (blood vessel endothelial cell decreased amount) y7Tg + MO2-uxt ZDB-PUB-150127-13; (angiogenesis decreased process quality) y7Tg + MO2-uxt ZDB-PUB-150127-13; 5 more
- vap: (branchiness) y1Tg + MO2-vap ZDB-PUB-120419-1; (disorganized) y1Tg + MO2-vap ZDB-PUB-120419-1
- vegfaa: (absent) y1Tg + MO1-vegfaa ZDB-PUB-151021-9; (has fewer parts of type blood vessel endothelial cell) y7Tg + MO1-vegfaa ZDB-PUB-121121-33; (shortened) y1Tg + MO1-vegfaa ZDB-PUB-120815-2; 15 more
- vegfab: (malformed) y1Tg + MO1-vegfab ZDB-PUB-070820-9; (malformed) y1Tg + MO2-vegfab ZDB-PUB-070820-9
- vegfba: (decreased length) y1Tg + MO2-vegfba ZDB-PUB-151021-9; (decreased length) y1Tg + MO1-vegfba ZDB-PUB-151021-9
- vegfc (vascular endothelial growth factor c): (absent) y1Tg/y1Tg + MO1-vegfc ZDB-PUB-111027-31
- vhl (von Hippel-Lindau tumor suppressor): (dorsal region increased branchiness) vhl<hu2117/hu2117>; s843Tg ZDB-PUB-170111-3; (increased size) vhl<hu2117/hu2117>; y1Tg ZDB-PUB-151028-6; (branched) vhl<hu2081/+>; vhl<hu2117/+>; s843Tg ZDB-PUB-100330-19
- wars2: (morphology) bw17Tg + MO1-wars2 ZDB-PUB-160709-8
- wdr43: (aplastic) wdr43<hi821aTg/hi821aTg> ZDB-PUB-090407-3
- wnk1a: (angiogenesis process quality) y1Tg + MO1-wnk1a ZDB-PUB-140830-2; (angiogenesis process quality) WT + MO1-wnk1a ZDB-PUB-140830-2
- wnk1b: (angiogenesis process quality) y1Tg + MO4-wnk1b ZDB-PUB-140830-2; (angiogenesis process quality) WT + MO4-wnk1b ZDB-PUB-140830-2
- wnt16: (spatial pattern) WT + MO1-wnt16 + MO2-wnt16 ZDB-PUB-110613-31
- wnt2bb: (decreased length) y1Tg/y1Tg + MO1-wnt2bb ZDB-PUB-111027-31
- wnt5b: (morphology) wnt5b<ti265/ti265>; y1Tg ZDB-PUB-080922-12; (morphology) y1Tg + MO4-wnt5b ZDB-PUB-080922-12
- yap1: (angiogenic sprout increased amount) yap1<ncv101/ncv101>; y1Tg ZDB-PUB-170330-7
- yjefn3: (membrane raft distribution disrupted) s896Tg + MO1-yjefn3 ZDB-PUB-130708-22
- zap70: (morphology) y1Tg + MO2-zap70 ZDB-PUB-100126-14
- znf408: (morphology) y1Tg + MO1-znf408 ZDB-PUB-130708-16; (morphology) y1Tg + MO2-znf408 ZDB-PUB-130708-16

Further genes annotated to more specific terms (24):
- cad (carbamoyl-phosphate synthetase 2, aspartate transcarbamylase, and dihydroorotase)
- camsap2b (calmodulin regulated spectrin associated protein family member 2b)
- gja5b (gap junction protein, alpha 5b)
- pak4 (p21 protein (Cdc42/Rac)-activated kinase 4)
- isl2a (ISL LIM homeobox 2a)
- svep1 (sushi, von Willebrand factor type A, EGF and pentraxin domain containing 1)
- dhx15 (DEAH-box helicase 15)
- amotl2b (angiomotin like 2b)
- rasa1a (RAS p21 protein activator (GTPase activating protein) 1a)
- hlx1 (H2.0 like homeo box 1)
- gata2a (GATA binding protein 2a)
- prkd1 (protein kinase D1)
- trioa (trio Rho guanine nucleotide exchange factor a)
- scube2 (signal peptide, CUB domain, EGF-like 2)
- e2f8 (E2F transcription factor 8)
- scube1 (signal peptide, CUB domain, EGF-like 1)
- e2f7 (E2F transcription factor 7)
- tm4sf1 (transmembrane 4 L six family member 1)
- trpc1 (transient receptor potential cation channel, subfamily C, member 1)
- enpp2 (ectonucleotide pyrophosphatase/phosphodiesterase 2)
- enox1 (ecto-NOX disulfide-thiol exchanger 1)
- itga2b (integrin subunit alpha 2b)
- grb2b (growth factor receptor bound protein 2b)
- twsg1b (twisted gastrulation BMP signaling modulator 1b)
